# G protein-coupled receptor internalization

Organism: Homo sapiens
Source: Harmonizome dataset GO Biological Process Annotations 2023
Set type: biological process
Association: gene-biological process associations from curated gene annotations
Measurement: association by literature curation

The process that results in the uptake of a G-protein coupled receptor into an endocytic vesicle. (Gene Ontology, GO_0002031)

Genes (7):
- ADM (adrenomedullin)
- ARRB1 (arrestin beta 1)
- ARR3 (arrestin 3)
- DMBT1 (deleted in malignant brain tumors 1)
- ARRB2 (arrestin beta 2)
- DRD3 (dopamine receptor D3)
- GTF2H2 (general transcription factor IIH subunit 2)

Link: http://amigo.geneontology.org/amigo/term/GO_0002031
